Compounds and their targets, Probes & Drugs
Organism: Homo sapiens

PD189668: PPARA (biochemical pActivity 5.13; cellular pActivity 5.25); SCN9A (biochemical pActivity 5.41); PPARG (cellular pActivity 5.33)
PD084917: PPARA (biochemical pActivity 5.18); PPARG (biochemical pActivity 7.33)
GW7845: PPARA (biochemical pActivity 5.46; cellular pActivity 5.46); PPARD (biochemical pActivity 5.92); PPARG (agonist; biochemical pActivity 8.43; cellular pActivity 9.18)
PD081615: PPARA (biochemical pActivity 5.48); PPARG (biochemical pActivity 8.4)
GSK7227: PPARA (biochemical pActivity 5.5); PPARG (biochemical pActivity 5.5); PPARD (biochemical pActivity 7.7; cellular pActivity 7.9)
Amorfrutin B: PPARA (biochemical pActivity 5.58); PPARD (biochemical pActivity 5.75); PPARG (biochemical pActivity 7.72; cellular pActivity 7.22)
PD083720: PPARA (biochemical pActivity 5.6); PPARG (biochemical pActivity 7.96)
PD084262: PPARA (biochemical pActivity 5.64); PPARG (biochemical pActivity 8.15)
PD081442: PPARA (biochemical pActivity 5.77); PPARG (biochemical pActivity 7.89)
PD082478: PPARA (biochemical pActivity 5.8); PPARG (biochemical pActivity 7.89)
PD082698: PPARA (biochemical pActivity 5.92); PPARG (biochemical pActivity 8.52)
BH400: PPARA (biochemical pActivity 5.92); STING1 (cellular pActivity 5.09)
PD189677: PPARA (biochemical pActivity 5.9; cellular pActivity 8.3); PPARG (biochemical pActivity 6.67; cellular pActivity 6.59); SCN9A (biochemical pActivity 5.84)
CHEMBL495990: PPARA (biochemical pActivity 6.02; cellular pActivity 5.41); PPARG (biochemical pActivity 5.92; cellular pActivity 5.31); PPARD (biochemical pActivity 8.15; cellular pActivity 7.28)
PD082658: PPARA (biochemical pActivity 6.23); PPARG (biochemical pActivity 9.1)
GW2331: PPARA (biochemical pActivity 6.27; cellular pActivity 7.25); PPARG (biochemical pActivity 6.3; cellular pActivity 6.6)
PD006349: PPARA (biochemical pActivity 6.44; cellular pActivity 6.44); PPARD (biochemical pActivity 5.52); PPARG (biochemical pActivity 6.77; cellular pActivity 6.77)
PD222510: PPARA (biochemical pActivity 6.45; cellular pActivity 5.34); PPARD (biochemical pActivity 5.57); PPARG (cellular pActivity 5.88)
PD082572: PPARA (biochemical pActivity 6.52); PPARG (biochemical pActivity 9.0)
MK-0533: PPARA (biochemical pActivity 6.52); PPARG (modulator; biochemical pActivity 8.05; cellular pActivity 8.7; drug target)
GW 6471: PPARA (biochemical pActivity 6.62)
CAY10514: PPARA (biochemical pActivity 6.76); PPARG (biochemical pActivity 5.98; cellular pActivity 6.19)
CAY10767: PPARA (biochemical pActivity 6.85; cellular pActivity 7.23)
PD189674: PPARA (biochemical pActivity 6.88; cellular pActivity 7.8); PPARG (biochemical pActivity 6.18; cellular pActivity 7.62); SCN9A (biochemical pActivity 7.15)
ALEGLITAZAR: PPARA (biochemical pActivity 6.99; cellular pActivity 7.55); PPARG (cellular pActivity 7.28)
N-Octadecyl-N'-propyl-sulfamide: PPARA (biochemical pActivity 7.0); CNR1 (biochemical pActivity 5.04)
PD189676: PPARA (biochemical pActivity 7.31; cellular pActivity 8.22); SCN9A (biochemical pActivity 6.6); PPARG (biochemical pActivity 6.89; cellular pActivity 7.75)
LY 510929: PPARA (biochemical pActivity 8.05; cellular pActivity 7.72); PPARG (biochemical pActivity 8.4; cellular pActivity 8.22); PPARD (biochemical pActivity 5.29)
PD004556: PPARA (biochemical pActivity 8.89; cellular pActivity 5.31); PPARG (inhibitor; cellular pActivity 5.1)
pemafibrate: PPARA (biochemical pActivity 9.0); PPARD (biochemical pActivity 5.77)
CAY10599: PPARA (cellular pActivity 5.4); PPARG (cellular pActivity 7.3)
(no name): PPARA (cellular pActivity 5.62); PPARG (cellular pActivity 6.89)
 DSP-8658: PPARA (cellular pActivity 5.75); PPARG (cellular pActivity 5.92)
SR10221: PPARA (cellular pActivity 6.03); PPARD (cellular pActivity 5.05); PPARG (covalent; biochemical pActivity 7.92; cellular pActivity 7.92)
ZYH-7: PPARA (cellular pActivity 8.1); PPARG (cellular pActivity 8.22); PPARD (cellular pActivity 8.0)
Deoxy-Bigchap: PPARA (inhibitor)
ROMAZARIT: PPARA (modulator)
SIPOGLITAZAR: PPARA (modulator); PPARG (modulator)
(R)-16 [PMID: 32267688]: PPARD (agonist; biochemical pActivity 6.09; cellular pActivity 6.09); PPARA (agonist; biochemical pActivity 6.37; cellular pActivity 6.37); PPARG (agonist; biochemical pActivity 8.8; cellular pActivity 8.8)
FONADELPAR: PPARD (agonist; drug target)
